myo-inositol transmembrane transporter activity
Arabidopsis thaliana, Gene Ontology annotations

Enables the transfer of myo-inositol from one side of a membrane to the other. Myo-inositol is 1,2,3,4,5/4,6-cyclohexanehexol, a growth factor for animals and microorganisms.

Identifier: GO:0005365
Synonyms: vitamin Bh transporter activity
Parent terms: is a polyol transmembrane transporter activity
Child terms with annotated genes: myo-inositol:proton symporter activity (4)
Aspect: molecular function
Evidence codes: IDA direct assay

Genes annotated directly (1):
- PMT5 (polyol/monosaccharide transporter 5): enables, IDA PMID:15598803

Further genes annotated to more specific terms (4):
- INT2 (inositol transporter 2)
- INT4 (inositol transporter 4)
- INT1 (inositol transporter 1)
- INT3 (nositol transporter 3)
